varicosity (GO:0043196)
Rattus norvegicus, miEAA, GO Annotations indirect mature

microRNAs (3):
rno-miR-140-3p, rno-miR-181d-3p, rno-miR-21-3p
